microRNA set: Wnt signaling pathway involved in somitogenesis (GO:0090244)
Species: Mus musculus
Database: miEAA, GO Annotations indirect mature

microRNAs (18):
- mmu-miR-882
- mmu-miR-9-5p
- mmu-miR-466l-5p
- mmu-miR-19a-3p
- mmu-miR-3076-5p
- mmu-miR-7b-5p
- mmu-miR-466k
- mmu-miR-493-3p
- mmu-miR-3473a
- mmu-miR-741-3p
- mmu-miR-183-5p
- mmu-miR-185-5p
- mmu-miR-669b-5p
- mmu-miR-181a-5p
- mmu-miR-466d-5p
- mmu-miR-30e-5p
- mmu-miR-466i-5p
- mmu-miR-335-3p
